Disease: hereditary systemic amyloidosis 5
Species: Homo sapiens
Database: Rat Genome Database disease ontology annotations
Description: This disease is a rare amyloidosis that can affect the viscera, with severe involvement when located in the kidneys and liver. Renal dysfunction of varying severity may be the predominant manifestation. Massive hepatic hemorrhage constitutes the other severe visceral involvement. Dermatologic manifestations are rare.
Identifier: DOID:9009119
Synonyms: AMYLD5
Parent terms: is a Familial Amyloidosis
Evidence codes: IAGP association of genotype and phenotype

Genes annotated directly (1):
- LYZ (lysozyme): IAGP from ClinVar; IAGP from OMIM; IAGP from ClinVar PMID:25741868
